Organism: Mus musculus
Source: Enrichr library MGI Mammalian Phenotype Level 4 2024
Set type: genes associated with a phenotype
Resource: http://www.informatics.jax.org/

Genes (22):
Lipe, Npy6r, Fstl3, Pitpna, Agpat2, Csf2, Fshr, Zeb1, Lhcgr, Clcn3, Bbs2, Adipoq, Terf2ip, Adrm1, Psip1, Atxn2, Plscr3, Npr3, Retsat, Hsd11b1, Adipor2, Opa3

Set: Abnormal Abdominal Fat Pad Morphology MP:0000010
